# MRC1

Organism: Homo sapiens
Source: miEAA, NPInter mature

microRNAs (71):
hsa-miR-512-3p, hsa-miR-23a-3p, hsa-miR-139-3p, hsa-miR-3130-3p, hsa-miR-4328, hsa-miR-323a-3p, hsa-miR-544a, hsa-miR-527, hsa-miR-374a-3p, hsa-miR-1200, hsa-miR-432-3p, hsa-miR-101-3p, hsa-miR-643, hsa-miR-23b-3p, hsa-miR-518a-3p, hsa-miR-3182, hsa-miR-378a-3p, hsa-miR-491-3p, hsa-miR-19a-3p, hsa-miR-144-3p, hsa-miR-515-3p, hsa-miR-145-3p, hsa-miR-1286, hsa-miR-582-3p, hsa-miR-205-3p,
hsa-miR-148b-3p, hsa-miR-26b-3p, hsa-miR-410-3p, hsa-miR-630, hsa-miR-3168, hsa-miR-520d-3p, hsa-miR-25-3p, hsa-miR-363-3p, hsa-miR-4261, hsa-miR-4309, hsa-miR-7-2-3p, hsa-miR-561-3p, hsa-miR-22-3p, hsa-miR-576-3p, hsa-miR-4263, hsa-miR-7-1-3p, hsa-miR-3143, hsa-miR-92a-1-5p, hsa-miR-2110, hsa-miR-3133, hsa-miR-608, hsa-miR-1275, hsa-miR-548k, hsa-miR-4282, hsa-miR-26a-2-3p,
hsa-miR-3198, hsa-miR-625-3p, hsa-miR-450b-3p, hsa-miR-1297, hsa-miR-122-3p, hsa-miR-935, hsa-miR-524-3p, hsa-miR-500b-5p, hsa-miR-600, hsa-miR-182-3p, hsa-miR-362-3p, hsa-miR-4277, hsa-miR-130a-3p, hsa-miR-32-3p, hsa-miR-501-3p, hsa-miR-148a-3p, hsa-miR-19b-1-5p, hsa-miR-138-2-3p, hsa-miR-1283, hsa-miR-142-3p, hsa-miR-367-3p
